autosomal dominant adult-onset leukodystrophy without amyloid angiopathy
Caenorhabditis elegans, Alliance of Genome Resources disease annotations

A leukodystrophy characterized by adult onset of variable neurologic symptoms, including recurrent hemiplegic migraine associated with transient focal deficits, progressive motor abnormalities, and cognitive decline; brain imaging changes involving the deep cerebral white matter, posterior limb of the internal capsule, middle cerebellar peduncles, cerebral peduncles, and globus pallidus; micro- to macrocystic degeneration and cystatin C aggregates in the neuropil; and decreased cystatin C levels in serum and cerebrospinal fluid that has material basis in heterozygous mutation in the CST3 gene on chromosome 20p11.

Identifier: DOID:0070788
Synonyms: ADLDWA
Parent terms: is a autosomal dominant disease; is a leukodystrophy
Evidence codes: IEA electronic annotation

Associated genes (3):
- cpi-1 (Cystatin cpi-1): implicated via orthology, IEA based on CST3 (Hsa)
- cpi-2 (Cystatin cpi-2): implicated via orthology, IEA based on CST3 (Hsa)
- K08B4.7 (Cystatin): implicated via orthology, IEA based on CST3 (Hsa)
